# FlhDC-2 iModulon

Organism: Escherichia coli K-12 MG1655
Source: iModulonDB, dataset modulome
Method: independent component analysis of an RNA expression compendium
Expression variance explained: 2.33%

Member genes:
- ymdA (b1044): uncharacterized protein YmdA
- flgN (b1070): flagellar biosynthesis protein FlgN [Cell motility]
- flgM (b1071): anti-sigma factor for FliA (sigma(28)) [Cell motility]
- flgA (b1072): flagellar basal body P-ring formation protein FlgA [Cell motility]
- flgB (b1073): flagellar basal-body rod protein FlgB [Cell motility]
- flgC (b1074): flagellar basal-body rod protein FlgC [Cell motility]
- flgD (b1075): flagellar biosynthesis, initiation of hook assembly [Cell motility]
- flgE (b1076): flagellar hook protein FlgE [Cell motility]
- flgF (b1077): flagellar basal-body rod protein FlgF [Cell motility]
- flgG (b1078): flagellar basal-body rod protein FlgG [Cell motility]
- flgH (b1079): flagellar L-ring protein [Cell motility]
- flgI (b1080): flagellar P-ring protein [Cell motility]
- flgJ (b1081): putative peptidoglycan hydrolase FlgJ [Cell wall/membrane/envelope biogenesis]
- flgK (b1082): flagellar hook-filament junction protein 1 [Cell motility]
- flgL (b1083): flagellar hook-filament junction protein 2 [Cell motility]
- flhE (b1878): flagellar protein [Cell motility]
- flhA (b1879): flagellar biosynthesis protein FlhA [Cell motility]
- flhB (b1880): flagellar biosynthesis protein FlhB [Cell motility]
- flhC (b1891): DNA-binding transcriptional dual regulator FlhC [Transcription]
- flhD (b1892): DNA-binding transcriptional dual regulator FlhD [Transcription]
- yecR (b1904): lipoprotein YecR [Function unknown]
- fliZ (b1921): DNA-binding transcriptional regulator FliZ [Transcription]
- fliA (b1922): RNA polymerase, sigma 28 (sigma F) factor [Transcription]
- fliD (b1924): flagellar filament capping protein [Cell motility]
- fliS (b1925): flagellar biosynthesis protein FliS [Cell motility]
- fliT (b1926): flagellar biosynthesis protein FliT [Transcription]
- fliE (b1937): flagellar basal-body protein FliE [Cell motility]
- fliF (b1938): flagellar basal-body MS-ring and collar protein [Cell motility]
- fliG (b1939): flagellar motor switch protein FliG [Cell motility]
- fliH (b1940): flagellar biosynthesis protein FliH [Cell motility]
- fliI (b1941): flagellum-specific ATP synthase FliI [Cell motility]
- fliJ (b1942): flagellar biosynthesis protein FliJ [Cell motility]
- fliK (b1943): flagellar hook-length control protein [Cell motility]
- fliL (b1944): flagellar protein FliL [Cell motility]
- fliM (b1945): flagellar motor switch protein FliM [Cell motility]
- fliN (b1946): flagellar motor switch protein FliN [Cell motility]
- fliO (b1947): flagellar biosynthesis protein FliO [Cell motility]
- fliP (b1948): flagellar biosynthesis protein FliP [Cell motility]
- fliQ (b1949): flagellar biosynthesis protein FliQ [Cell motility]
- fliR (b1950): flagellar biosynthesis protein FliR [Cell motility]
- yedN (b4495): putative type III secreted effector, N-terminal fragment [Function unknown]

Regulator: FlhDC
Function: Flagellum biosynthesis and export
Category: Extracellular Structures
Overlap with the known regulon: precision 90%, recall 46%
